Organism: Homo sapiens
Source: Enrichr library Rummagene signatures
Set type: gene sets mined from supplementary tables of open-access papers
Resource: https://rummagene.com/

Labelled down (17):
- AKT2 (AKT serine/threonine kinase 2)
- BRD4 (bromodomain containing 4)
- CAMKV (CaM kinase like vesicle associated)
- CSF1R (colony stimulating factor 1 receptor)
- EPHB3 (EPH receptor B3)
- GUCY2C (guanylate cyclase 2C)
- MARK2 (microtubule affinity regulating kinase 2)
- MYO3A (myosin IIIA)
- PDK2 (pyruvate dehydrogenase kinase 2)
- PSKH1 (protein serine kinase H1)
- SIK2 (salt inducible kinase 2)
- TAF1 (TATA-box binding protein associated factor 1)
- TAF1L (TATA-box binding protein associated factor 1 like)
- TRIO (trio Rho guanine nucleotide exchange factor)
- TYRO3 (TYRO3 protein tyrosine kinase)
- WHR1 (winged helix repair factor 1)
- YES1 (YES proto-oncogene 1, Src family tyrosine kinase)

Gene list: PMC6663662-NIHMS1512784-supplement-Sup Table 1.xlsx-Secondary Screen Down Hits-Gene Name
Study: PMC6663662
